# PMC5748986 F2

Organism: Homo sapiens
Source: Enrichr library PFOCR Pathways 2023
Set type: genes read from a pathway figure of a published paper
Resource: https://pfocr.wikipathways.org/

Genes (13):
AKTIP, EZH2, HDAC1, HDAC3, PARP1, PCNA, RBBP4, RBBP7, SIRT6, SMAD2, SMAD3, WRN, YY1

Study: PMC5748986
